# negative regulation of macrophage cytokine production

Organism: Homo sapiens
Source: miEAA, miRPathDB GO Biological process mature

microRNAs (3):
hsa-miR-21-5p hsa-miR-29b-3p hsa-miR-422a
